# Meiotic_cell

Organism: Homo sapiens
Source: Enrichr library Jensen TISSUES
Set type: genes or proteins expressed in a tissue or cell type
Resource: http://tissues.jensenlab.org/

Genes (40):
- HENMT1 (HEN methyltransferase 1)
- DDX4 (DEAD-box helicase 4)
- PRM1 (protamine 1)
- GGNBP1 (gametogenetin binding protein 1 (pseudogene))
- TENT2 (terminal nucleotidyltransferase 2)
- HSPA2 (heat shock protein family A (Hsp70) member 2)
- ZSCAN2 (zinc finger and SCAN domain containing 2)
- SMC1B (structural maintenance of chromosomes 1B)
- KASH5 (KASH domain containing 5)
- NIPBL (NIPBL cohesin loading factor)
- MEIOB (meiosis specific with OB-fold)
- PELO (pelota mRNA surveillance and ribosome rescue factor)
- KLHL8 (kelch like family member 8)
- ACTR6 (actin related protein 6)
- SYCE2 (synaptonemal complex central element protein 2)
- SMC6 (structural maintenance of chromosomes 6)
- RBM44 (RNA binding motif protein 44)
- BOLL (boule RNA binding protein)
- STRA8 (stimulated by retinoic acid 8)
- RAD9B (RAD9 checkpoint clamp component B)
- FAM9C (family with sequence similarity 9 member C)
- HSA-MIR-1228-3P
- HSA-MIR-34B-5P
- RAD21L1 (RAD21 cohesin complex component like 1)
- SYCE3 (synaptonemal complex central element protein 3)
- TEX12 (testis expressed 12)
- MACROH2A1 (macroH2A.1 histone)
- DTD1 (D-aminoacyl-tRNA deacylase 1)
- CST9 (cystatin 9)
- REC8 (REC8 meiotic cohesin complex component)
- MND1 (meiotic nuclear divisions 1)
- TRA2A (transformer 2 alpha homolog)
- SDAD1 (SDA1 domain containing 1)
- HUS1B (HUS1 checkpoint clamp component B)
- FAM9B (family with sequence similarity 9 member B)
- STAG3 (STAG3 cohesin complex component)
- HSA-MIR-508-3P
- CCNA1 (cyclin A1)
- HERC5 (HECT and RLD domain containing E3 ubiquitin protein ligase 5)
- CDC5L (cell division cycle 5 like)
